ZNF91 (zinc finger protein 91)
Homo sapiens, ChEA3 tissue library, innate immunity

Content: genes co-expressed with the factor in samples of this tissue

Co-expressed genes (300):
NEK1 E2F5 ZFP14 CPLANE1 AKAP9 ZNF445 FER BAZ2B TMEM106B ZNF292 SCRN3 ZNF264 ZC3H6 MIGA1 VMA21 NSD3 CEP97 CLASP2 GOLGB1 TNRC6B TPR FAM234B ZNF470 ZFP30 DDX6
PDS5B ZNF529 MYO9A PTBP2 GARNL3 ZNF329 ATRX IFT81 STK33 KMT2A ZNF148 HACE1 ZNF558 RIMS1 KIAA1143 LRRC37BP1 MTX3 NF1 ARB2A LRRC49 CTPS2 RGS17 SHANK2 ZKSCAN1 HLTF
MBD5 C12orf76 SCAI LNPK BOD1L1 CDH8 UBE3A FTO CNTNAP3B SANBR AP3B2 TTC3P1 CFAP263 NKAPD1 FBXO25 RO60 ARHGEF9 SETBP1 ZNF451 SLC30A9 GABRB3 XKR4 ANKRD12 C3orf70 RNF157
SNAPC3 GJC1 MATR3 PCNX4 SSBP2 CLASP1 NEGR1 CHD6 ZNF644 TLCD5 WDR17 SBF2 DYNC2LI1 OBI1 ZC3H14 AGO3 CEP290 PLEKHG4B BCKDHB ZNF253 ZNF770 FOXB1 CLCC1 ZNF25 CCDC90B
DOCK7 DNAJC18 MINDY2 TTLL7 SYT9 DLGAP1 ZNF74 DPY19L4 ZNF260 DZIP3 AFF3 PKP4 DPY19L3 PAAF1 TULP4 APC GTF2IRD2B SPAST ZNF605 DENND5B TBL1XR1 ELAPOR2 CHD7 TTC3 ANKRD26
RPRD1A TP53BP1 OGA DMTF1 PYGO1 KAT6B PCMTD2 AS3MT CASC3 ARL10 TCF12 RPGRIP1L GARRE1 FBXO21 YPEL1 PLCH1 ZNF532 ZFHX4 PCDHA4 MAGI2 BRD10 SFT2D3 RALGPS1 EPB41L5 IFT38
ZNF606 TAOK1 EIF4B DISP2 MAN1A2 KIF3A PRKG2 RFTN2 MYT1L LRRC58 ZMYM2 DAAM1 PCYT1B TTBK2 SEPTIN7 RP11-382A20.3 FRRS1L RSBN1 ATCAY WDR35 TMTC2 GPR137C HIP1R SARM1 YLPM1
KLHL7 SYT16 ZSWIM5 GNAZ KIAA1549 GAN NUDT3 PSIP1 KDM5B ERBIN NUDCD2 CBX5 CADM1 STAU2 ARK2C RSF1 ZNF548 ABCA8 MACROD2 SKIDA1 HACD3 USP54 ZNF638 ZDBF2 FOXK1
NHLRC2 KATNAL1 GPRASP3 TMEM231 NEMF ABI2 BMPR1A RCN2 EPM2AIP1 USP48 RUNDC3B PHF20L1 SCD5 FAM117B CHGB UBN2 AP3M2 AKAP11 CELSR3 RFX3 SLC25A36 ZNF772 MYO16 FBXW8 HECTD4
SMARCC2 CEP89 PLCE1 TCAF1 PAWR MTA3 RP11-722G7.1 ZNF197 USP47 CSMD2 MAGED1 PPP1R12B SLC7A14 KLHL23 SULT1C4 SRGAP3 PTK2 TNKS MPPED2 CAMK2D HECW1 ZFP90 SOCS7 ZNF334 DDHD2
SLC12A2 NUCKS1 BICD1 FAM161A TUNAR TNRC6C SLC37A3 NFYB DHX40 SPTBN1 PLCXD3 MCC KLF7 MSI2 NCKAP1 ZNF714 PCMTD1 DYNC1LI2 FBXO3 CECR2 ST8SIA1 SENP2 CDO1 SOX4 CAV2
TMEM170A ZNF248 HNRNPDL SCN3B CACNG8 PNMA8A CACNA1B ZNF677 KBTBD6 WNK3 ZNF286A FUT9 PREPL KIF27 SLC39A10 SACS ZC3H13 PPP2R5E ADCY2 SMC3 KIAA1958 ENOX1 CASD1 MCF2L NONO
